GO term: intrahepatic bile duct development
Species: Mus musculus
Database: Gene Ontology annotations
Description: The progression of the intrahepatic bile ducts over time, from their formation to the mature structure. Intrahepatic bile ducts (bile ducts within the liver) collect bile from bile canaliculi in the liver, and connect to the extrahepatic bile ducts (bile ducts outside the liver).
Identifier: GO:0035622
Synonyms: IHBD development; intrahepatic biliary duct development
Parent terms: is a common bile duct development; part of liver development
Aspect: biological process
Evidence codes: IMP mutant phenotype; ISO sequence orthology

Genes annotated directly (4):
- Notch2 (notch 2): acts upstream of or within, IMP PMID:25446530
- Gak (cyclin G associated kinase): acts upstream of or within, IMP PMID:18434600
- Mir30a (microRNA 30a): acts upstream of or within, ISO PMID:19185580
- Sox9 (SRY (sex determining region Y)-box 9): acts upstream of or within, IMP (results in development of hepatic duct intrahepatic part) PMID:19403103
